Organism: Homo sapiens
Source: Comparative Toxicogenomics Database

Marker or mechanism genes (6):
- CXCL8 (C-X-C motif chemokine ligand 8): PMID 24894820
- DEFB4A (defensin beta 4A): PMID 24894820
- MAPK1 (mitogen-activated protein kinase 1): PMID 24894820
- MAPK3 (mitogen-activated protein kinase 3): PMID 24894820
- MASP2 (MBL associated serine protease 2): PMID 12904520
- SIRT1 (sirtuin 1): PMID 24894820

Disease: Pneumonia, Pneumococcal
Identifier: MESH:D011018
